Organism: Caenorhabditis elegans
Source: WormBase phenotype annotations

Genes whose perturbation gives this phenotype (54):
- abu-1 (Activated in Blocked Unfolded protein response): (RNAi) WBPaper00041961
- abu-11 (Activated in Blocked Unfolded protein response): (RNAi) WBPaper00041961
- arl-3 (ADP-ribosylation factor-like protein 3): (RNAi) WBPaper00036280
- C30H6.9 (Altered inheritance of mitochondria protein 36, mitochondrial): (allele) WBPaper00035985
- cng-3 (Cyclic nucleotide-binding domain-containing protein): (allele) WBPaper00024571
- ctl-2 (Peroxisomal catalase 1): (allele) WBPaper00040849
- cul-6 (Cullin-6): (allele) WBPaper00059442
- daf-12 (Nuclear hormone receptor HR3;Nuclear hormone receptor family member daf-12): (allele) WBPaper00052843
- daf-16 (Forkhead box protein O): (allele) WBPaper00032232; (allele) WBPaper00036474; (RNAi) WBPaper00037147; 1 more
- daf-18 (Phosphatidylinositol 3,4,5-trisphosphate 3-phosphatase and dual-specificity protein phosphatase daf-18): (RNAi) WBPaper00032946
- daf-3 (Smad protein daf-3): (allele) WBPaper00038374
- daf-5 (Ski protein homolog): (allele) WBPaper00038374
- daf-9 (3-ketosteroid oxygenase;Cytochrome P450): (allele) WBPaper00040849
- dve-1 (Homeobox protein dve-1): (RNAi) WBPaper00041961
- exoc-7 (Exocyst complex component 7): (allele) WBPaper00040841
- F19H8.7 (ncRNA): (RNAi) WBPaper00036280
- F43D9.8 (ncRNA): (allele) WBPaper00046847
- fbxa-158 (F-box domain-containing protein): (allele) WBPaper00059442
- fbxa-75 (DUF38 domain-containing protein): (allele) WBPaper00059442
- fbxb-22 (F-box associated domain-containing protein): (RNAi) WBPaper00037147
- gcy-8 (Receptor-type guanylate cyclase gcy-8): (allele) WBPaper00031874
- haf-1 (HAlF transporter (PGP related)): (allele) WBPaper00035985
- hsf-1 (Heat shock transcription factor hsf-1): (allele) WBPaper00031874; (RNAi) WBPaper00006111
- hsp-16.20 (SHSP domain-containing protein): (RNAi) WBPaper00005740
- hsp-16.21 (SHSP domain-containing protein): (RNAi) WBPaper00005740
- hsp-6 (Heat shock protein hsp-6): (RNAi) WBPaper00041961
- hsp-60 (Chaperonin homolog Hsp-60, mitochondrial;Heat shock protein 60): (RNAi) WBPaper00041961
- jmjd-3.1 (JmjC domain-containing protein;Lysine-specific demethylase jmjd-3.1): (allele) WBPaper00048387
- jnk-1 (Stress-activated protein kinase jnk-1): (allele) WBPaper00025132
- K08H10.17: (allele) WBPaper00062379
- lea-1 (Plant Late Embryo Abundant (LEA) related): (allele) WBPaper00062379; (RNAi) WBPaper00024566
- lsm-1 (U6 snRNA-associated Sm-like protein LSm1): (allele) WBPaper00047010
- lsm-3 (U6 snRNA-associated Sm-like protein LSm3): (allele) WBPaper00047010
- pcm-1 (Protein-L-isoaspartate O-methyltransferase): (allele) WBPaper00039785
- pdp-1 (PPM-type phosphatase domain-containing protein): (allele) WBPaper00038374
- pugs-2 (ShKT domain-containing protein): (RNAi) WBPaper00036280
- R13H8.3 (ncRNA): (allele) WBPaper00036474
- R13H8.4 (ncRNA): (allele) WBPaper00036474
- R13H8.5 (ncRNA): (allele) WBPaper00036474
- R13H8.6: (allele) WBPaper00036474
- rcs-1 (RING-type domain-containing protein): (allele) WBPaper00059442
- sdz-28 (BTB domain-containing protein): (RNAi) WBPaper00037147
- sip-1 (Stress-induced protein 1): (allele) WBPaper00046847
- sir-2.4 (NAD-dependent protein deacetylase sir-2.4): (RNAi) WBPaper00044160
- srz-97 (Serpentine Receptor, class Z): (RNAi) WBPaper00005740
- tps-1 (Alpha,alpha-trehalose-phosphate synthase): (RNAi) WBPaper00036280
- tps-2 (Alpha,alpha-trehalose-phosphate synthase;Trehalose-6-phosphate phosphatase C-terminal domain-containing protein): (RNAi) WBPaper00036280
- ttx-3 (LIM/homeobox protein ttx-3): (allele) WBPaper00031874
- uba-1 (E1 ubiquitin-activating enzyme): (RNAi) WBPaper00041961
- ubl-5 (Ubiquitin-like protein 5): (RNAi) WBPaper00041961
- ubq-1 (Ubiquitin-related): (RNAi) WBPaper00041961
- xbp-1 (X-box-binding protein 1): (allele) WBPaper00040453; (RNAi) WBPaper00041961
- Y54G11A.22: (allele) WBPaper00040849
- Y54G11A.24: (allele) WBPaper00040849

Phenotype: thermotolerance reduced
Animals are not able to survive at temperatures above standard cultivation temperatures to the same extent as control animals.
Identifier: WBPhenotype:0001090
Parent terms: is a organism temperature response variant
